Fanconi anemia complementation group R
Saccharomyces cerevisiae S288C, Alliance of Genome Resources disease annotations

A Fanconi anemia that has material basis in heterozygous mutation in the RAD51 gene on chromosome 15q15.

Identifier: DOID:0111090
Synonyms: Fanconi anemia of complementation group R; FANCR
Parent terms: is a autosomal dominant disease; is a Fanconi anemia
Evidence codes: IEA electronic annotation

Associated genes (1):
- RAD51 (recombinase RAD51): implicated via orthology, IEA based on RAD51 (Hsa)
